Urethral valve
Homo sapiens, Human Phenotype Ontology gene annotations

The presence of an abnormal membrane obstructing the urethra.

Identifier: HP:0010481
Parent terms: is a Urethral obstruction
Child terms with annotated genes: Congenital posterior urethral valve (10)

Genes with this phenotype in their diseases (5):
- DACT1 (dishevelled binding antagonist of beta catenin 1): Townes-Brocks syndrome (ORPHA:857, occasional)
- GeneID:105259599: Silver-Russell Syndrome 1 (OMIM:180860)
- HPSE2 (heparanase 2 (inactive)): urofacial syndrome type 1 (OMIM:236730)
- IGF2 (insulin like growth factor 2): Silver-Russell Syndrome 1 (OMIM:180860)
- SALL1 (spalt like transcription factor 1): Townes-Brocks syndrome 1 (OMIM:107480); Townes-Brocks syndrome (ORPHA:857, occasional)

Further genes annotated to more specific terms (8):
- APC2 (APC regulator of Wnt signaling pathway 2)
- BNC2 (basonuclin zinc finger protein 2)
- CHASERR (CHD2 adjacent suppressive regulatory RNA)
- CHRM3 (cholinergic receptor muscarinic 3)
- HNRNPH1 (heterogeneous nuclear ribonucleoprotein H1)
- MID1 (midline 1)
- NSD1 (nuclear receptor binding SET domain protein 1)
- SRCAP (Snf2 related CREBBP activator protein)
